Organism: Homo sapiens
Source: MSigDB 2026.2.Hs, GO biological process

Members (14):
- STAT1 (signal transducer and activator of transcription 1)
- LHX1 (LIM homeobox 1)
- SOX8 (SRY-box transcription factor 8)
- GDNF (glial cell derived neurotrophic factor)
- KIF26B (kinesin family member 26B)
- OSR1 (odd-skipped related transcription factor 1)
- SALL1 (spalt like transcription factor 1)
- LIF (LIF interleukin 6 family cytokine)
- SOX9 (SRY-box transcription factor 9)
- PAX2 (paired box 2)
- SIX2 (SIX homeobox 2)
- PAX8 (paired box 8)
- SMO (smoothened, frizzled class receptor)
- GREM1 (gremlin 1, DAN family BMP antagonist)

Gene set: GOBP_RENAL_VESICLE_DEVELOPMENT
renal vesicle development
Exact source: GO:0072087
